Organism: Homo sapiens
Source: Human Phenotype Ontology gene annotations

Genes in whose patients this phenotype was looked for and not seen (1):
- LMNA (lamin A/C): familial partial lipodystrophy, Dunnigan type (OMIM:151660, 0/1)

Further genes annotated to more specific terms (3):
CNOT1, NEK8, NPHP3

Phenotype: Abnormal circulating lipoprotein lipase concentration
A deviation from the normal concentration of lipoprotein lipase in the blood circulation.
Identifier: HP:0033477
Parent terms: is a Abnormal circulating enzyme concentration or activity
Child terms with annotated genes: Decreased circulating lipoprotein lipase concentration (1); Increased circulating lipoprotein lipase concentration (2)
